Organism: Rattus norvegicus
Source: Gene Ontology annotations
Aspect: biological process
Evidence codes: IEA electronic annotation; IMP mutant phenotype; ISO sequence orthology; ISS sequence or structural similarity

Genes annotated directly (4):
- Adamts13 (ADAM metallopeptidase with thrombospondin type 1 motif, 13): involved in, IMP PMID:41915891
- Elane (elastase, neutrophil expressed): involved in, IEA; ISO
- Mpo (myeloperoxidase): involved in, IEA; ISO
- Padi4 (peptidyl arginine deiminase 4): involved in, ISS; ISO

GO term: neutrophil extracellular trap formation
The aggregation, arrangement and bonding together of a set of components to form a neutrophil extracellular trap, a network of extracellular fibers primarily composed of DNA from neutrophils, which bind and neutralizes pathogens.
Identifier: GO:0140645
Parent terms: is a cellular component assembly
